GO term: intermembrane lipid transfer
Species: Bos taurus
Database: Gene Ontology annotations
Description: The transport of lipids between membranes in which a lipid molecule is transported through an aqueous phase from the outer leaflet of a donor membrane to the outer leaflet of an acceptor membrane. This process does not require metabolic energy and can be either spontaneous or mediated by lipid transfer proteins (LTPs).
Identifier: GO:0120009
Parent terms: is a lipid transport; is a membrane organization
Child terms with annotated genes: intermembrane phospholipid transfer (4); intermembrane sphingolipid transfer (1)
Aspect: biological process
Evidence codes: IBA biological aspect of ancestor; IEA electronic annotation; ISS sequence or structural similarity

Genes annotated directly (5):
- CERT1 (ceramide transporter 1): involved in, IBA
- CPTP (ceramide-1-phosphate transfer protein): involved in, IEA; IBA
- GLTP (glycolipid transfer protein): involved in, IEA; ISS; IBA; ISS (has input glycolipid) PMID:15287756
- GLTPD2 (glycolipid transfer protein domain containing 2): involved in, IEA; IBA
- PLEKHA8 (pleckstrin homology domain containing A8): involved in, IEA; IBA

Genes annotated directly: involved in, IEA (23):
PHETA2 CIDEC OSBPL7 ESYT1 OSBPL3 MTTP CIDEB PITPNB BLTP3B OSBPL10 OSBPL2 OSBPL6 PDZD8 ATG2A TTPA PITPNM3 PITPNA FABP1 PITPNM2 PITPNC1 PLEKHJ1 CIDEA PITPNM1

Further genes annotated to more specific terms (4):
- OSBPL5 (oxysterol binding protein like 5)
- PRELID3B (PRELI domain containing 3B)
- STARD7 (StAR related lipid transfer domain containing 7)
- VAT1 (vesicle amine transport 1)
